GO term: snoRNA binding
Species: Candida parapsilosis CDC317
Database: Gene Ontology annotations
Description: Binding to a small nucleolar RNA.
Identifier: GO:0030515
Parent terms: is a RNA binding
Aspect: molecular function
Evidence codes: IEA electronic annotation

Genes annotated directly: enables, IEA (5):
- BUD21 (Bud21p)
- NOP5 (RNA-processing protein)
- SIK1 (snoRNP complex protein)
- CPAR2_210520 (snoRNA-binding rRNA-processing protein)
- NOP10 (snoRNP complex protein)
